Organism: Homo sapiens
Source: Enrichr library DepMap WG CRISPR Screens Sanger CellLines 2019
Set type: genes whose CRISPR knockout reduces the fitness of a cancer cell line
Resource: https://depmap.org/

Genes (430):
MANEAL ASCC3 NXF2 USP8 EEF1G TUBG2 TBCC IER3IP1 CPD ISCA2 RIC1 FERMT2 NDUFS8 PA2G4 LCE5A MTO1 HTR1E TRA2B SMG7 NDUFB4 NDUFAB1 CCNL1 TRIM61 MRPL17 SSX5
AK2 TRNAU1AP SHOC2 MED29 PNISR CXCL2 COG8 CDK6 ATP5PD NMT1 PRAC1 RPL10 GTF2IRD2 MED8 WBP1 SLC4A7 UQCRB WDR7 MARS2 EIF4G1 FCGR1A NOL11 DLST SAP130 FBXO42
MRPL9 YIPF5 NUTM2F GTF2IRD2B TYMS PLA2G12A CLEC18C COX7C HMGB3 TTC4 VCX2 ARHGAP21 SSX3 VPS35 BAK1 ZNHIT6 DRD5 PTP4A1 POLR2M SRSF6 CHCHD1 CKS2 DNAAF10 NDUFS2 SLC25A38
SPRR1B MED12 SOS1 COG1 SEC16A NOC4L CEPT1 PPP1R35 VPS54 ATF4 KRTAP5-3 BRI3 CENPT GFPT1 ACIN1 SUZ12 TELO2 TBP MRPL10 PSG5 MCTS1 COX19 YWHAZ TFB2M VPS52
FECH SDHD VPS53 BCL2 PPP1R14B EAF1 SLC25A5 KRT86 RAB10 AP1S2 ZNF705D DHPS GJC1 RAB1A NBPF4 GNB1L EXOC5 MAD2L1BP DYRK1A COQ2 ARPC3 NAA38 RPN2 STRADB ZNHIT1
WDR24 COG3 PIM1 MYRF CRIPTO MAGEA2 NUMA1 COXFA4 PCM1 NIPBL PSG2 ZC3H13 NACA MTIF2 CCDC12 INTS5 ZNF285 NDUFB7 VOPP1 EIF4G2 AVPR1A VRK1 PIK3R4 CTU2 RAB6A
CDAN1 LIN54 PDCL PRP4K RPL36AL PDPR GPR61 PIGY USP36 NELFA DNAJC9 ELP5 NDUFA3 AMY2A COX20 IDI1 ORC5 TIMCC HEATR3 PIP5K1A TAF2 MYCN NDE1 VCF2 DLD
SINHCAF ZC3H18 OIP5 SDHB RPUSD4 STIL FDXR TFAM NOMO1 YPEL5 PPP4R2 ZRANB2 ATP5PO SYNCRIP PIK3CA E4F1 YY1 KAT2A ANKRD36 FAM91A1 CTAG1B TLK2 MRPL46 WSB2 CTU1
POTEG GCSH TADA2B TYRO3 PAXBP1 MRPL43 EIF4B PCNT PHOX2A PPP1R15B VPS13D ARHGAP11A ORC3 ANLN COX6B1 CPSF4 ABRAXAS1 FDFT1 RNF103-CHMP3 YARS2 ATP2C1 STAG2 KRTAP5-8 COG7 INTS10
MRPL41 MSTO1 CWC25 MRGBP SNIP1 UQCRC2 PRKRA TRPM7 HNRNPA3 SMARCD1 SNAPIN WDR20 STT3A KBTBD2 UNC50 GABPB1 SGF29 GET4 MIS18BP1 COG5 ELP6 FDX1 KANSL1 RANBP2 PDCD6IP
NDUFA9 ZMAT5 CAB39 TAF8 NSRP1 WDR46 TMEM167A UQCRQ BORA KRTAP12-4 SCG5 RRAGA KAT5 POLR3D MOCS3 HSP90B1 NXT1 FAM133B NDUFS5 MVD TBC1D20 CEP350 RNASEK PTMA VHL
ZNF85 KTI12 ZNF593 KDM2A TIMM22 CD8B UBQLN4 PDSS1 PIN4 CIT SERBP1 HAP1 EED PSMD8 NDUFB1 BLM EAPP PPP2R3C NFE2L3 IGF1R RPAIN RAF1 OSBP TSEN2 NDC1
ARFRP1 PIK3C3 NDUFAF4 SUMO2 HAND2 HDAC2 NDUFS7 AK4 KRTAP4-8 BTF3 COG4 H2AZ1 GOT2 PTMS PPIL1 NDUFB8 COG6 FURIN NDUFA10 SASS6 FDPS HSPD1 PAF1 FAM86C1P KIF14
SSBP3 XRN1 AP3S1 UQCRC1 EXOC2 TRAPPC13 FBXW7 SIGLEC11 PNMA6A SVBP EXOC8 RAB18 LDHB IGLON5 CIAO2A EXOC1 MMS19 NDUFS1 LDB1 ELP2 NOC3L PRPF39 MIS18A COX11 GOLT1B
SOD2 SFSWAP COX6A1 CEP192 ZNF431 CEACAM3 EBPL IMPDH2 H2AC4 CCDC6 NDUFA6 ISCA1 DMAC1 NOTCH2NLA GLE1 SMS WAPL POLR1D MRPS28 THG1L ATRX POTEE DDX51 DNAJC19 UQCRH
USP17L10 MPHOSPH8 MED1 DNMT1 AHCYL1 RBM28 MRPS24 SIGLEC8 DDX11 MED26 SNRPC KRTAP4-7 H2AC20 BUD13 ARF6 CLEC18B MAGEA12 BAP1 MEAF6 SCYL1 KRAS NDUFA11 RBM33 CELSR2 ATP5F1B
TUBB8 RGPD2 SPRR2G CYC1 AK3 NBAS ISL1 RTTN DDX3X TRIM28 KRTAP10-4 IRS2 HPCAL1 CCDC174 MRPS34 FZR1 SNRPA TMEM258 UQCR10 RALBP1 FAM168A CDCA5 ALDH9A1 MLST8 ANXA8L1
CDIN1 NPEPPS DHX33 KAT7 RTEL1

Gene set: SK-N-BE(2)-M17
